quaternary ammonium group transport
Bos taurus, Gene Ontology annotations

The directed movement into, out of or within a cell, or between cells, by means of some agent such as a transporter or pore of quaternary ammonium compounds, any compound that can be regarded as derived from ammonium hydroxide or an ammonium salt by replacement of all four hydrogen atoms of the NH4+ ion by organic groups.

Identifier: GO:0015697
Synonyms: quaternary amine transport; quaternary ammonium compound transport
Parent terms: is a nitrogen compound transport
Child terms with annotated genes: amino-acid betaine transport (7); thiamine pyrophosphate transmembrane transport (2); O-acyl-L-carnitine transmembrane transport (1)
Aspect: biological process
Evidence codes: IBA biological aspect of ancestor; IEA electronic annotation

Genes annotated directly (4):
- SLC22A1 (solute carrier family 22 member 1): involved in, IEA
- SLC22A2 (solute carrier family 22 member 2): involved in, IEA
- SLC22A3 (solute carrier family 22 member 3): involved in, IEA
- SLC22A4 (solute carrier family 22 member 4): involved in, IBA; IEA

Further genes annotated to more specific terms (7):
- SLC25A19 (solute carrier family 25 member 19)
- SLC44A4 (solute carrier family 44 member 4)
- SLC22A15 (solute carrier family 22 member 15)
- SLC16A9 (solute carrier family 16 member 9)
- SLC7A6 (solute carrier family 7 member 6)
- SLC22A16 (solute carrier family 22 member 16)
- SLC22A5 (solute carrier family 22 member 5)
